GO term: negative regulation of angiogenesis
Species: Mus musculus
Database: Gene Ontology annotations
Description: Any process that stops, prevents, or reduces the frequency, rate or extent of angiogenesis.
Identifier: GO:0016525
Synonyms: down regulation of angiogenesis; down-regulation of angiogenesis; downregulation of angiogenesis
Parent terms: is a regulation of angiogenesis; is a negative regulation of blood vessel morphogenesis
Regulates: negatively regulates angiogenesis
Child terms with annotated genes: negative regulation of vascular wound healing (5); negative regulation of sprouting angiogenesis (15); negative regulation of blood vessel branching (1)
Aspect: biological process
Evidence codes: IBA biological aspect of ancestor; IDA direct assay; IEA electronic annotation; IGI genetic interaction; IMP mutant phenotype; ISO sequence orthology; ISS sequence or structural similarity; NAS non-traceable author statement; TAS traceable author statement

Genes annotated directly (56):
- Adamts1 (ADAM metallopeptidase with thrombospondin type 1 motif 1): acts upstream of or within, ISO PMID:10438512
- Adgrb1 (adhesion G protein-coupled receptor B1): acts upstream of or within, ISO PMID:11245925 | involved in, IEA; ISS; ISO
- Adgrb2 (adhesion G protein-coupled receptor B2): involved in, IEA
- Adgrb3 (adhesion G protein-coupled receptor B3): involved in, IEA
- Alox5 (arachidonate 5-lipoxygenase): involved in, IMP PMID:21307302
- Angpt2 (angiopoietin 2): acts upstream of or within, IDA PMID:9204896
- Atp2b4 (ATPase, Ca++ transporting, plasma membrane 4): involved in, IMP (occurs in lung endothelial cell) PMID:25147342; IEA; ISO
- Ccl2 (C-C motif chemokine ligand 2): involved in, IMP PMID:14566334
- Ccr2 (C-C motif chemokine receptor 2): involved in, IMP PMID:14566334
- Cd36 (CD36 molecule): acts upstream of or within, ISO | involved in, IMP PMID:10613822; ISO; IEA
- Cd59a (CD59a antigen): involved in, IMP PMID:17237428
- Cnmd (chondromodulin): acts upstream of or within, IDA PMID:12714610; IMP PMID:16980969 | involved in, IMP PMID:16980969; IBA; IEA; ISO
- Col4a3 (collagen, type IV, alpha 3): involved in, IDA PMID:16877525; IEA; ISO
- Crhr2 (corticotropin releasing hormone receptor 2): acts upstream of or within, IMP PMID:12032352
- Ctnnb1 (catenin beta 1): involved in, IMP (part of cellular response to resveratrol) PMID:25961718
- Cx3cr1 (C-X3-C motif chemokine receptor 1): acts upstream of or within, IMP PMID:18322241
- Cxcl10 (C-X-C motif chemokine ligand 10): involved in, ISO; IEA
- Dab2ip (disabled 2 interacting protein): involved in, IMP PMID:19033661; IEA; ISO
- Ecscr (endothelial cell surface expressed chemotaxis and apoptosis regulator): acts upstream of or within, IMP PMID:19416853; ISO PMID:19416853 | involved in, IBA
- Emilin1 (elastin microfibril interfacer 1): involved in, IMP (occurs in aortic valve leaflet; part of aortic valve morphogenesis) PMID:25056700
- Epha2 (Eph receptor A2): acts upstream of or within, IMP PMID:19443703
- Fbln5 (fibulin 5): involved in, IMP PMID:17607303
- Foxc1 (forkhead box C1): involved in, IMP PMID:22171010
- Fyn (Fyn proto-oncogene, Src family tyrosine kinase): involved in, IMP PMID:10613822
- Gadd45a (growth arrest and DNA-damage-inducible 45 alpha): involved in, IMP PMID:23329839
- Gpr4 (G protein-coupled receptor 4): acts upstream of or within, IMP PMID:17145776
- Hhex (hematopoietically expressed homeobox): involved in, IDA PMID:12588764; ISO; IEA
- Hhip (Hedgehog-interacting protein): involved in, NAS PMID:15294024
- Hrg (histidine-rich glycoprotein): involved in, IMP PMID:22348394; IEA; ISO
- Ism1 (isthmin 1, angiogenesis inhibitor): involved in, IDA PMID:19874420; IBA
- Krit1 (KRIT1, ankyrin repeat containing): involved in, IMP PMID:20616044; IBA; IEA; ISO
- Mir329 (microRNA 329): acts upstream of or within, IGI with Mcam PMID:23878390
- Nf1 (neurofibromin 1): acts upstream of or within, IGI with Fgf2 (negatively regulates angiogenesis) PMID:16648142
- Ngp (neutrophilic granule protein): involved in, IDA PMID:21518852
- Optc (opticin): acts upstream of or within, IMP (negatively regulates angiogenesis) PMID:22159013
- Pde3b (phosphodiesterase 3B, cGMP-inhibited): involved in, ISS; ISO
- Pf4 (platelet factor 4): involved in, ISS
- Plg (plasminogen): acts upstream of or within, TAS PMID:12167431
- Plk2 (polo like kinase 2): involved in, IMP PMID:26934179
- Pml (promyelocytic leukemia): acts upstream of or within, IMP PMID:16915281 | involved in, ISS; IEA; ISO
- Prl7d1 (prolactin family 7, subfamily d, member 1): acts upstream of or within, IDA PMID:7527157
- Qki (quaking, KH domain containing RNA binding): involved in, IDA PMID:32732889; ISO
- Sema3e (sema domain, immunoglobulin domain (Ig), short basic domain, secreted, (semaphorin) 3E): involved in, IMP PMID:20385769
- Sema4a (sema domain, immunoglobulin domain (Ig), transmembrane domain (TM) and short cytoplasmic domain, (semaphorin) 4A): involved in, IMP PMID:17318185
- Serpinf1 (serine (or cysteine) peptidase inhibitor, clade F, member 1): involved in, IDA PMID:12632345; IEA; IBA; ISO
- Spred1 (sprouty protein with EVH-1 domain 1, related sequence): involved in, IMP PMID:26934179; IEA; ISO
- Stab1 (stabilin 1): involved in, ISS; ISO
- Tcf4 (transcription factor 4): acts upstream of or within, IDA PMID:20231428
- Tek (TEK receptor tyrosine kinase): involved in, ISS; ISO
- Thbs1 (thrombospondin 1): acts upstream of or within, IDA PMID:12498716; IMP PMID:16150726; ISO; ISO PMID:16150726 | involved in, IBA; ISO; IEA
- Thbs2 (thrombospondin 2): involved in, IMP PMID:15748999; IBA; ISO; IEA
- Thbs4 (thrombospondin 4): involved in, IEA
- Tie1 (tyrosine kinase with immunoglobulin-like and EGF-like domains 1): acts upstream of or within, IMP PMID:9683559
- Tnmd (tenomodulin): acts upstream of or within, IDA PMID:12714610 | involved in, IBA
- Vash1 (vasohibin 1): acts upstream of or within, IDA PMID:19204325; IMP PMID:19204325; ISO | involved in, IEA; ISO
- Yjefn3 (YjeF N-terminal domain containing 3): involved in, ISS

Genes annotated directly: involved in, ISS; IEA; ISO (8):
- Col4a2 (collagen, type IV, alpha 2)
- Foxo4 (forkhead box O4)
- Minar1 (membrane integral NOTCH2 associated receptor 1)
- Naxe (NAD(P)HX epimerase)
- Ptprm (protein tyrosine phosphatase receptor type M)
- Sars1 (seryl-tRNA synthetase 1)
- Sulf1 (sulfatase 1)
- Synj2bp (synaptojanin 2 binding protein)

Genes annotated directly: involved in, ISO (12):
Sema6a, Adrb2, Pparg, Ptn, Shc1, Agt, Ngfr, Lif, Abcc8, Rock2, Cxcr3, Stat1

Genes annotated directly: involved in, IEA; ISO (22):
- Ptpn6 (protein tyrosine phosphatase, non-receptor type 6)
- Mecp2 (methyl CpG binding protein 2)
- Hoxa5 (homeobox A5)
- Angpt4 (angiopoietin 4)
- Apoh (apolipoprotein H)
- Rock1 (Rho-associated coiled-coil containing protein kinase 1)
- Il17f (interleukin 17F)
- Cldn5 (claudin 5)
- Rgcc (regulator of cell cycle)
- Fasl (Fas ligand)
- Foxj2 (forkhead box J2)
- Pgk1 (phosphoglycerate kinase 1)
- Atf2 (activating transcription factor 2)
- Rela (Rela proto-oncogene, NFKB subunit)
- Cd160 (CD160 antigen)
- Ago1 (argonaute RISC catalytic subunit 1)
- Spry2 (sprouty RTK signaling antagonist 2)
- Hgs (HGF-regulated tyrosine kinase substrate)
- Efna3 (ephrin A3)
- Tgfb2 (transforming growth factor, beta 2)
- Sparc (secreted acidic cysteine rich glycoprotein)
- Klf4 (Kruppel-like transcription factor 4 (gut))

Genes annotated directly: acts upstream of or within, ISO (4):
- Dcn (decorin)
- Ccn6 (cellular communication network factor 6)
- Gtf2i (general transcription factor II I)
- Amot (angiomotin)

Further genes annotated to more specific terms (16):
Adamts9, Creb3l1, Ctnnd1, E2f2, Epn1, Epn2, Flt1, Klf2, Pik3cb, Serpine1, Sh2b3, Slc12a2, Stard13, Tafa5, Tnf, Zfp354c
